GO term: regulation of neutrophil chemotaxis
Species: Mus musculus
Database: Gene Ontology annotations
Description: Any process that modulates the frequency, rate, or extent of neutrophil chemotaxis. Neutrophil chemotaxis is the directed movement of a neutrophil cell, the most numerous polymorphonuclear leukocyte found in the blood, in response to an external stimulus, usually an infection or wounding.
Identifier: GO:0090022
Parent terms: is a regulation of granulocyte chemotaxis; is a regulation of neutrophil migration
Regulates: regulates neutrophil chemotaxis
Child terms with annotated genes: positive regulation of neutrophil chemotaxis (31); negative regulation of neutrophil chemotaxis (4)
Aspect: biological process
Evidence codes: IEA electronic annotation; IMP mutant phenotype; ISO sequence orthology; ISS sequence or structural similarity

Genes annotated directly (4):
- Bst1 (bone marrow stromal cell antigen 1): involved in, ISO
- Jam3 (junction adhesion molecule 3): involved in, ISS; IEA; ISO
- Mpp1 (membrane protein, palmitoylated): involved in, IMP PMID:19897731
- Nod2 (nucleotide-binding oligomerization domain containing 2): acts upstream of or within, IMP (regulates neutrophil chemotaxis) PMID:19139201

Further genes annotated to more specific terms (35):
- Nckap1l (NCK associated protein 1 like)
- Dpp4 (dipeptidylpeptidase 4)
- Ccl21b (C-C motif chemokine ligand 21B (leucine))
- Edn1 (endothelin 1)
- Tirap (toll-interleukin 1 receptor (TIR) domain-containing adaptor protein)
- Camk1d (calcium/calmodulin-dependent protein kinase ID)
- Cxcr2 (C-X-C motif chemokine receptor 2)
- Ccr7 (C-C motif chemokine receptor 7)
- Ccl19 (C-C motif chemokine ligand 19)
- Mospd2 (motile sperm domain containing 2)
- Thbs4 (thrombospondin 4)
- Dnm1l (dynamin 1-like)
- C5ar1 (complement component 5a receptor 1)
- Lbp (lipopolysaccharide binding protein)
- Ednra (endothelin receptor type A)
- C1qbp (complement component 1, q subcomponent binding protein)
- Myo1f (myosin IF)
- Rac2 (Rac family small GTPase 2)
- Mdk (midkine)
- Dapk2 (death-associated protein kinase 2)
- Cd74 (CD74 antigen (invariant polypeptide of major histocompatibility complex, class II antigen-associated))
- Perp (PERP, TP53 apoptosis effector)
- Il1b (interleukin 1 beta)
- Slit2 (slit guidance ligand 2)
- Rac1 (Rac family small GTPase 1)
- Sell (selectin, lymphocyte)
- Ccl21a (C-C motif chemokine ligand 21 (serine))
- Dysf (dysferlin)
- Mcu (mitochondrial calcium uniporter)
- Il23a (interleukin 23, alpha subunit p19)
- Ripor2 (RHO family interacting cell polarization regulator 2)
- C3ar1 (complement component 3a receptor 1)
- Xcl1 (chemokine (C motif) ligand 1)
- C5ar2 (complement component 5a receptor 2)
- Tnfaip6 (tumor necrosis factor alpha induced protein 6)
